Organism: Homo sapiens
Source: Harmonizome dataset GeneSigDB Published Gene Signatures
Set type: PubMedID
Association: gene-PubMedID associations by PubMedID of publication reporting gene signature
Measurement: association by data aggregation

Genes (18):
VCPIP1, VPS13B, PRDM1, ZC3H13, CDH4, SLC16A6, MET, ZNF507, EGR1, CDADC1, EGFR, PHLDA1, ZNF19, RHOT1, CLDN12, MON2, TP53, IFNAR2

Set: 19749798-Table2
Study: PMID:19749798
Link: http://genesigdb.org/genesigdb/signaturedetail.jsp?signatureId=19749798-Table2
